nitric-oxide synthase regulator activity
Homo sapiens, miEAA, miRPathDB GO Molecular function mature

microRNAs (13):
- hsa-miR-100-5p
- hsa-miR-143-3p
- hsa-miR-185-3p
- hsa-miR-185-5p
- hsa-miR-193b-3p
- hsa-miR-196b-5p
- hsa-miR-206
- hsa-miR-22-3p
- hsa-miR-29b-3p
- hsa-miR-378a-3p
- hsa-miR-4290
- hsa-miR-4688
- hsa-miR-6743-5p
